Relations of Homo sapiens ZDHHC23 in curated interaction databases, through Pathway Commons

ZDHHC23 interacts with AHNAK2 (BioGRID) [PMID 33961781]; AKT1 (BioGRID) [PMID 30658672]; APP (BioGRID) [PMID 21832049]; ATP6V0A1 (BioGRID) [PMID 33961781]; BMI1 (BioGRID) [PMID 30658672]; C12orf75 (BioGRID) [PMID 33961781]; CCNY (BioGRID) [PMID 33961781]; CD70 (BioGRID) [PMID 33961781]; CPNE2 (BioGRID) [PMID 33961781]; CPNE8 (BioGRID) [PMID 33961781]; CST6 (IntAct/BioGRID) [PMID 28514442]; ERICH5 (BioGRID) [PMID 33961781]; ETF1 (BioGRID) [PMID 30658672]; FLOT1 (BioGRID) [PMID 33961781]; FLOT2 (BioGRID) [PMID 33961781]; GAPDHS (IntAct/BioGRID) [PMID 28514442, 33961781]; GLIS1 (IntAct/BioGRID) [PMID 32296183]; GNA11 (BioGRID) [PMID 33961781]; GNAQ (BioGRID) [PMID 33961781]; GNG10 (BioGRID) [PMID 33961781]; GSPT2 (BioGRID) [PMID 30658672]; HRAS (BioGRID) [PMID 33961781]; IGF1 (BioGRID) [PMID 30658672]; INS (BioGRID) [PMID 30658672]; INSR (BioGRID) [PMID 30658672].
ZDHHC23 interacts with IRS1 (BioGRID) [PMID 30658672]; LMO7 (BioGRID) [PMID 33961781]; LORICRIN (IntAct/BioGRID) [PMID 28514442]; LYN (BioGRID) [PMID 33961781]; MIB1 (BioGRID) [PMID 33961781]; MISP (BioGRID) [PMID 33961781]; MSLN (BioGRID) [PMID 33961781]; MTOR (BioGRID) [PMID 30658672]; NCOA1 (BioGRID) [PMID 30658672]; NCOR2 (BioGRID) [PMID 30658672]; NOS1 (BioGRID/HPRD) [PMID 15105416]; PALM (BioGRID) [PMID 33961781]; PCGF1 (BioGRID) [PMID 30658672]; PDF (BioGRID) [PMID 33961781]; PIK3CA (BioGRID) [PMID 30658672]; PIK3CD (BioGRID) [PMID 30658672]; POF1B (IntAct/BioGRID) [PMID 28514442, 33961781]; PPARA (BioGRID) [PMID 30658672]; PRKCA (BioGRID) [PMID 33961781]; RALB (BioGRID) [PMID 33961781]; RING1 (BioGRID) [PMID 30658672]; RNF144A (BioGRID) [PMID 30658672]; RNF2 (BioGRID) [PMID 30658672]; RP2 (BioGRID) [PMID 33961781]; RPS11 (BioGRID) [PMID 30658672].
ZDHHC23 interacts with RPS25 (BioGRID) [PMID 30658672]; RPSA (BioGRID) [PMID 30658672]; RRAS2 (BioGRID) [PMID 33961781]; RXRA (BioGRID) [PMID 30658672]; SIN3A (BioGRID) [PMID 30658672]; SMPDL3B (BioGRID) [PMID 33961781]; SNX1 (BioGRID) [PMID 30658672]; SNX2 (BioGRID) [PMID 30658672]; SNX6 (BioGRID) [PMID 30658672]; SRC (BioGRID) [PMID 33961781]; TBL1X (BioGRID) [PMID 30658672]; TP53 (BioGRID) [PMID 30658672]; TSG101 (BioGRID) [PMID 33961781]; UBTD2 (BioGRID) [PMID 33961781]; ULBP3 (BioGRID) [PMID 33961781]; UPF1 (BioGRID) [PMID 30658672]; VPS26A (BioGRID) [PMID 30658672]; VPS28 (BioGRID) [PMID 33961781]; VPS35 (BioGRID) [PMID 30658672]; VPS37C (BioGRID) [PMID 33961781]; YES1 (BioGRID) [PMID 33961781]; ZDHHC18 (BioGRID) [PMID 30658672].